# Polyglucosan body disease adult

Organism: Homo sapiens
Source: Enrichr library Rare Diseases AutoRIF ARCHS4 Predictions
Set type: genes associated with a disease
Resource: https://amp.pharm.mssm.edu/geneshot/

Genes (200):
ABL1, AC005943.2, ACADVL, ACLY, ADIPOR2, AFG3L2, AHCY, AKT1, AKT1S1, ALDH4A1, ANKRD52, ANO6, AP3D1, APH1A, ATAD3A, ATP2A2, ATRN, ATXN2L, BAG6, BAX, BCAR1, BLTP2, BSG, CAD, CALR,
CANX, CARM1, CCAR2, CCDC47, CCDC71, CDC34, CDC42BPB, CENPB, CERS2, CHERP, CLPTM1, CLTC, CLUH, CMTR1, COL18A1, COL4A2, COPG1, CTB-50L17.10, CTNNA1, DAG1, DDB1, DDX54, DHX37, DHX38, DLST,
DVL1, EEF2, EIF3B, EIF3C, EIF4G1, EIF4H, ERF, ESRRA, FADS2, FBXL19, FLII, GALNT2, GANAB, GATAD2A, GBF1, GCN1, GLUD1, GNB2, GPR107, GRINA, GTF3C1, HDGF, HDLBP, HIRA, HMGXB3,
HNRNPL, HNRNPUL1, HTT, HUWE1, HYOU1, ICMT, IGF2R, ILRUN, INCENP, INPPL1, INTS1, IPO4, IRAK1, ISY1-RAB43, KDM5C, KHSRP, KIF1C, LAMP1, LMNB2, LONP1, LRPPRC, LRRC59, LSS, MAP4, MAPKAP1,
MAPKAPK2, MAZ, MFN2, MLEC, MOGS, MYBBP1A, MYH9, NACC1, NACC2, NAGLU, NCLN, NDST1, NELFB, NEURL4, NFE2L1, NOMO1, NOMO2, NOP9, NPLOC4, NUCB1, NUP205, OGDH, OSBP, P4HB, PABPC4,
PACSIN2, PACSIN3, PCYT2, PDIA3, PDIA4, PDIA6, PES1, PGM1, PHRF1, PKM, PLEKHM2, PLOD1, PLXND1, PRKCSH, PRPF19, PRPF8, PRRC2A, PSMD2, PSMD3, PTBP1, PTPA, PTPN11, RAB35, RAD23B, RANGAP1,
RCC1L, RPN1, RPTOR, RRBP1, SART1, SCAF1, SCRIB, SCYL1, SDF4, SEC61A1, SENP3, SEPTIN9, SH3BP5L, SLC12A4, SLC27A4, SLC39A14, SLC39A7, SLC4A2, SMG5, SND1, SQSTM1, STIP1, SUPT6H, SURF4, SZRD1,
TAOK2, TBC1D9B, TJP2, TKT, TLN1, TMEM63B, TPD52L2, TRAF7, TRIM28, TRIP12, U2AF2, UBE3C, UPF1, USP19, USP5, VARS1, WDR1, WDR5, XAB2, YBX1, YBX3, YKT6, ZC3H7B, ZDHHC5, ZNF768
